Osteogenic precursor-like cell, Dermis
Homo sapiens, CellMarker 2.0

Papers: Bone morphogenetic protein receptor IB as a marker for enrichment of osteogenic precursor-like cells in human dermis. Archives of dermatological research 2011 (PMID 21644047)
Tissue: Dermis
Condition: normal

Marker genes (1):
- BMPRIB: experiment (PMID 21644047)
